Set: GOBP_RESPONSE_TO_METHYLMERCURY
Species: Mus musculus
Database: MSigDB 2026.2.Mm, GO biological process
Description: response to methylmercury
Exact source: GO:0051597

Members (5):
- Alad (aminolevulinate, delta-, dehydratase)
- Arsa (arylsulfatase A)
- Arsb (arylsulfatase B)
- Cpox (coproporphyrinogen oxidase)
- S100b (S100 protein, beta polypeptide, neural)
